Organism: Homo sapiens
Source: Harmonizome dataset HMDB Metabolites of Enzymes
Set type: metabolite
Association: protein-metabolite associations by manual literature curation
Measurement: association by literature curation

Genes (34):
- APOA1 (apolipoprotein A1)
- APOA4 (apolipoprotein A4)
- APOA5 (apolipoprotein A5)
- APOB (apolipoprotein B)
- APOC3 (apolipoprotein C3)
- APOE (apolipoprotein E)
- CD36 (CD36 molecule (CD36 blood group))
- CEL (carboxyl ester lipase)
- CES1 (carboxylesterase 1)
- CETP (cholesteryl ester transfer protein)
- CPT1A (carnitine palmitoyltransferase 1A)
- CPT1B (carnitine palmitoyltransferase 1B)
- CPT2 (carnitine palmitoyltransferase 2)
- DGAT1 (diacylglycerol O-acyltransferase 1)
- DGAT2 (diacylglycerol O-acyltransferase 2)
- LIPA (lipase A, lysosomal acid type)
- LIPC (lipase C, hepatic type)
- LIPE (lipase E, hormone sensitive type)
- LIPF (lipase F, gastric type)
- LIPG (lipase G, endothelial type)
- LPL (lipoprotein lipase)
- MGLL (monoglyceride lipase)
- MOGAT1 (monoacylglycerol O-acyltransferase 1)
- MOGAT2 (monoacylglycerol O-acyltransferase 2)
- MOGAT3 (monoacylglycerol O-acyltransferase 3)
- MTTP (microsomal triglyceride transfer protein)
- P4HB (prolyl 4-hydroxylase subunit beta)
- PLB1 (phospholipase B1)
- PNLIP (pancreatic lipase)
- PNLIPRP1 (pancreatic lipase related protein 1)
- PNLIPRP2 (pancreatic lipase related protein 2 (gene/pseudogene))
- PNPLA3 (patatin like domain 3, 1-acylglycerol-3-phosphate O-acyltransferase)
- PNPLA4 (patatin like domain 4, phospholipase and triacylglycerol lipase)
- SLC27A1 (solute carrier family 27 member 1)

Set: TG(16:0/20:3n6/20:3n6)
Link: http://www.hmdb.ca/metabolites/HMDB44349
